# Uncharacterized-8 iModulon

Organism: Pseudomonas aeruginosa PAO1
Source: iModulonDB, dataset precise364
Method: independent component analysis of an RNA expression compendium
Expression variance explained: 0.12%

Member genes:
- PA0433: hypothetical protein [Function unknown]
- PA0434: hypothetical protein [Inorganic ion transport and metabolism]
- PA0435: hypothetical protein [Function unknown]
- PA2911: TonB-dependent receptor [Inorganic ion transport and metabolism]
- PA2913: hypothetical protein [Inorganic ion transport and metabolism]
- PA2914: ABC transporter permease [Inorganic ion transport and metabolism]
- nosL (PA3396): acessory protein NosL [Energy production and conversion]
- PA3782: transcriptional regulator [Transcription]
- PA3784: hypothetical protein
- PA3785: hypothetical protein [Function unknown]
- PA3789: hypothetical protein [Function unknown]
- oprC (PA3790): copper transport outer membrane porin OprC [Inorganic ion transport and metabolism]
- PA3791: hypothetical protein [Function unknown]

Function: Iron ABC permease
Category: Metal Homeostasis
